Organism: Bos taurus
Source: Gene Ontology annotations
Aspect: molecular function
Evidence codes: IEA electronic annotation; ISS sequence or structural similarity

Genes annotated directly (2):
- VDAC1 (voltage dependent anion channel 1): enables, ISS (has input chloride; has input potassium(1+))
- VDAC2 (voltage dependent anion channel 2): enables, ISS (has input chloride; has input potassium(1+)); IEA

Genes annotated directly: enables, IEA (5):
- KCNQ2
- CALHM3 (calcium homeostasis modulator 3)
- KCNQ3
- CALHM1 (calcium homeostasis modulator 1)
- TMEM37 (transmembrane protein 37)

Further genes annotated to more specific terms (143):
TMC2, CNGA4, KCNE3, KCNJ6, CACNA1B, SLC17A3, GRIN2C, LRRC38, GRIN1, KCNK7, CLCN5, KCNJ12, CACNA1C, KCNJ14, KCNV2, TMC4, KCNE2, CLCN6, VDAC3, SCN2B, CACNA1F, TPCN2, HCN3, KCNE1, KCNF1,
CACHD1, KCNJ10, KCNE4, KCNA6, KCNJ5, GPHR, CACNG8, KCNN3, SCN1A, KCNC1, KCNAB2, KCNA5, GRIN3A, CACNB1, KCND2, KCNJ9, KCNQ4, KCNE5, KCNK16, GRIN2B, A0A3Q1MAH7, KCNA2, HCN2, CLCNK, KCNK4,
CACNB2, TMEM43, RYR1, CACNA1A, KCNG4, KCNG3, CACNG3, KCNA4, LRRC26, CACNB3, KCNK12, CACNA1S, KCNJ8, TSPOAP1, KCNH1, KCNQ1, HCN1, PKD2, KCNJ4, CACNA2D3, CACNB4, KCNJ11, KCNS1, KCNJ13, KCNH6,
KCNA3, KCNG1, CATSPER2, KCNS3, CACNG5, CACNA2D1, KCNJ15, SNAP25, KCNJ2, CLCN2, KCNA10, CACNA1E, CACNA1I, KCNK5, KCNK13, KCNA7, KCNA1, KCNH5, CLCN4, KCNB2, HVCN1, CACNG2, KCNT2, KCNQ5, CACNA1G,
GRIN2D, KCNH4, KCNB1, KCNK18, KCNS2, CATSPER3, KCNAB1, TMC1, CACNG1, KCNV1, KCNH8, KCNJ3, KCND1, NCS1, CATSPER4, KCNK9, KCNH2, KCND3, GRM7, KCNG2, CACNG4, KCNJ16, KCNC4, CACNA1D, KCNK3,
KCNK10, CACNG7, KCNC2, CATSPER1, LRRC55, KCNMA1, KCNH7, KCNAB3, KCNJ1, KCNC3, GRIN2A, HCN4, GRIN3B, OPRM1, ANO1, CLCN1, KCNH3, TMEM87A

GO term: voltage-gated monoatomic ion channel activity
Enables the transmembrane transfer of an ion by a voltage-gated channel. An ion is an atom or group of atoms carrying an electric charge by virtue of having gained or lost one or more electrons. A voltage-gated channel is a channel whose open state is dependent on the voltage across the membrane in which it is embedded.
Identifier: GO:0005244
Synonyms: voltage gated ion channel activity; voltage-dependent ion channel activity
Parent terms: is a monoatomic ion channel activity; is a voltage-gated channel activity
Child terms with annotated genes: NMDA glutamate receptor activity (7); voltage-gated monoatomic anion channel activity (15); voltage-gated monoatomic cation channel activity (125); voltage-gated monoatomic ion channel activity involved in regulation of presynaptic membrane potential (2); voltage-gated monoatomic ion channel activity involved in regulation of postsynaptic membrane potential (1)
